hereditary spastic paraplegia 31
Homo sapiens, DISEASES (Jensen lab), knowledge channel; confidence from 1 to 5

A hereditary spastic paraplegia that has material basis in mutation in the REEP1 gene on chromosome 2p11.

Identifier: DOID:0110782
Synonyms: autosomal dominant spastic paraplegia 31; autosomal dominant spastic paraplegia type 31; SPG31
Parent terms: is a autosomal dominant disease; is a hereditary spastic paraplegia

Genes annotated directly (1):
- REEP1 (receptor accessory protein 1): confidence 5, MedlinePlus
